regulation of podosome assembly (GO:0071801)
Homo sapiens, miEAA, GO Annotations indirect mature

microRNAs (30):
hsa-miR-9500, hsa-miR-548an, hsa-miR-6734-5p, hsa-miR-603, hsa-miR-8485, hsa-miR-6129, hsa-miR-5691, hsa-miR-6130, hsa-miR-4533, hsa-miR-558, hsa-miR-1226-5p, hsa-miR-6728-3p, hsa-miR-6828-3p, hsa-miR-6127, hsa-miR-124-3p, hsa-miR-103b, hsa-miR-5196-5p, hsa-miR-8080, hsa-miR-6875-5p, hsa-miR-1304-5p, hsa-miR-6834-5p, hsa-miR-584-3p, hsa-miR-4747-5p, hsa-miR-4510, hsa-miR-767-3p,
hsa-miR-335-5p, hsa-miR-6133, hsa-miR-3126-5p, hsa-miR-6805-3p, hsa-miR-3194-3p
